Curated Gene Ontology annotations of one organism
Evidence codes: ISS sequence or structural similarity

mitochondrial inner membrane (cellular component, GO:0005743)
- MT-CYB (Cytochrome b): located in, ISS

Organism: Spermophilus pallidicauda
